Organism: Canis lupus familiaris
Source: Gene Ontology annotations
Aspect: biological process
Evidence codes: IBA biological aspect of ancestor; IEA electronic annotation

Genes annotated directly (1):
- MORN4 (MORN repeat containing 4): involved in, IBA; IEA

Genes annotated directly: involved in, IEA (5):
LOC609612 NPPC PLCG2 SARM1 TREM2

Further genes annotated to more specific terms (3):
CSPG5, NREP, GAP43

GO term: response to axon injury
Any process that results in a change in state or activity of a cell or an organism (in terms of movement, secretion, enzyme production, gene expression, etc.) as a result of an axon injury stimulus.
Identifier: GO:0048678
Parent terms: is a response to wounding
Child terms with annotated genes: axon regeneration (4)
